hsa-miR-4795-5p
Homo sapiens, Harmonizome dataset TargetScan Predicted Conserved microRNA Targets

Link: http://www.targetscan.org/cgi-bin/targetscan/vert_70/targetscan.cgi?mirg=hsa-miR-4795-5p
Set type: microRNA
Association: target gene-microRNA associations predicted using conserved miRNA seed sequences
Measurement: association by computational motif search

Genes (198):
DYNAP, NIPSNAP3A, E2F3, PRRG1, SPTBN1, PROX1, GLB1, SATB2, ATOSA, LYZL6, STAG3L4, CDH2, NT5C1B, SMCO4, RPRD1B, H2BC18, FSTL1, BLCAP, CNIH3, EPB41L2, GFPT1, CHTF8, SV2B, PHLDB2, MAPK14,
GALC, GALNT16, LRTOMT, ZFP90, IL10, SMARCC2, C1orf122, STIM1, CA9, TSHZ2, PRSS46P, TCF4, FXYD6, PKN2, NECAB1, FXR1, UBE2H, FDCSP, ZRANB1, TANC2, RCBTB1, GSK3B, RSRC2, MAP3K9, SMAD2,
CNKSR2, NSMF, TFAP2B, FOXN2, UQCC1, MIER2, NDRG3, CACNA2D2, PMFBP1, PAN2, DOK2, PIK3C2B, ENTHD1, CAMK2D, ETS2, UNC80, ST8SIA4, UBE2G1, RIOX2, TENM2, GIT1, PLEK, KLK10, PPP2R2A, KIF21B,
DDX21, SLC25A26, KLF12, ADARB2, ENC1, MAP3K13, MECP2, ISOC2, LCORL, NALF2, MED11, ERLIN1, CREB1, FGF7, MANBAL, SPOPL, SLC2A12, WNK3, KPNA1, RNF24, DDA1, TAX1BP3, VAMP4, EDNRB, DDX3X,
ASCC2, JMJD1C, RAD23B, DCBLD2, SERBP1, FAM76A, SMCR8, NUDT8, PCDH7, ZPLD1, WIPI2, CPLX3, HMGN2, BRWD3, TGFBR1, ERCC4, IRX2, AMOTL1, BAZ1B, STRN, KPRP, GOLGA1, KIAA1549, ATF7, ATP1B2,
MARK4, LIFR, ZBTB7A, PLXNA2, KIRREL1, MEF2D, PCGF3, FGF14, MIEF1, MAML3, SLC39A9, ORAI3, PNP, RCOR1, CHD3, CPA4, ZBTB34, ZNF148, SFTPB, AP3M1, PIP4P1, HEPHL1, SPTLC3, CBLL1, CERT1,
KNCN, QKI, SLC11A2, B4GALNT1, CTBP2, SOX5, CLTC, NIPAL3, RASGEF1A, DTHD1, SOX4, BCL11A, CCND2, TAOK1, SHISA7, CPEB4, SHC3, ZCCHC3, NT5C2, SYT1, GRM5, ACVR1B, AEBP2, STK16, NOTCH3,
CORO2A, MAN2A2, RNF169, CCNT2, ABHD15, AAK1, CMTM4, TMEM64, MRTFB, RBM15B, MBNL3, SCN2B, APBB2, SHANK2, MTHFR, RICTOR, KIF1B, L2HGDH, BNC2, SRGAP1, CACNA1E, ZDHHC9, PURB
